Pathway: Alkaptonuria
Species: Mus musculus
Database: PathWhiz, Enrichment Map gene sets
Identifier: PW000180
Note: members projected from human orthologs

Genes (15):
Aldh3a1, Aoc1, Comt, Dbh, Dct, Ddc, Fah, Got1, Gstz1, Haao, Hgd, Maoa, Mif, Pnmt, Tyr
